Organism: Macaca mulatta
Source: Gene Ontology annotations
Aspect: biological process
Evidence codes: IBA biological aspect of ancestor; IEA electronic annotation; ISS sequence or structural similarity

Genes annotated directly (3):
- drb1: involved in, ISS
- NAIP (NLR family apoptosis inhibitory protein): involved in, IBA
- NLRC4 (NLR family CARD domain containing 4): involved in, IEA; IBA

Genes annotated directly: involved in, IEA (6):
PGLYRP3, PGLYRP4, NOD1, NOD2, PGLYRP2, PGLYRP1

Further genes annotated to more specific terms (1):
SSC5D

GO term: detection of bacterium
The series of events in which a stimulus from a bacterium is received and converted into a molecular signal.
Identifier: GO:0016045
Synonyms: detection of bacteria
Parent terms: is a response to bacterium; is a detection of other organism
Child terms with annotated genes: detection of bacterial lipoprotein (1)
